Organism: Dictyostelium discoideum
Source: Gene Ontology annotations
Aspect: biological process
Evidence codes: IBA biological aspect of ancestor

Genes annotated directly (1):
- psmG1: involved in, IBA

GO term: proteasome core complex assembly
The aggregation, arrangement and bonding together of a mature, active 20S proteasome core particle complex that does not contain any regulatory particles.
Identifier: GO:0080129
Synonyms: 20S proteasome assembly
Parent terms: is a proteasome assembly
